Transcription factor: DRGX (dorsal root ganglia homeobox)
Species: Homo sapiens
Database: ChEA3 tissue library, endocrine glands
Content: genes co-expressed with the factor in samples of this tissue

Co-expressed genes (300):
GARIN1B, GNMT, PCDHB17P, OR8B6P, RP11-560B16.5, OR13C3, HERC2P7, SPO11, RP11-366M4.17, RP11-123M21.2, RPS3AP1, RP11-138H8.4, RP13-580B18.2, RPS24P17, RP11-1072N2.2, RPL12P34, OR3A1, HMGA1P3, ENSAP1, MTMR8, AC098831.4, PAX3, HORMAD2, OR8B7P, SLC8A3,
RP3-514P16.1, GABARAPL3, HNRNPA3P12, HSPD1P11, FHP1, SYNGR4, CXorf58, RP11-467L19.8, DDX50P2, ACTG1P19, PRG4, RP11-603B24.1, RP11-295H24.3, RPL23AP62, RANP4, SMC1B, DNMT3L, RP5-1107A17.2, RPS15AP12, DBNDD1, RP11-266L9.1, RPL23AP28, DNAJC5G, MGAT4EP, RP11-65N13.6,
SPATA22, RP11-6B6.3, DRC7, FAUP2, PCDHB5, RP3-399J4.2, RP11-277P12.6, TPI1P1, RP11-129B9.1, RLN2, PXDNL, TCP11, NPM1P35, TNNI3K, HOXD10, RAD51AP2, RPSAP18, TPM3P9, RPS24P13, AC108039.1, SUGT1P2, RP11-567M21.3, PCDHB18P, CYLC2, LAMB4,
RPS4XP9, PAGE2B, CCR6, FMNL1, RPL6P25, SHC1P2, TMEM39A, RUNX3, DDX50, RP11-257K9.8, ZDHHC22, RP11-177B4.1, ANP32BP3, RP11-149F8.3, RP11-349N19.2, SVOP, CFAP210, BACH2, ACSM6, RBM8B, AL592183.1, RP11-307L3.2, CKLF-CMTM1, FBXO45, AC008686.1,
BEST2, SLC22A3, REEP1, RPL23AP24, TERB1, UBTFL9, TEN1, CACNG2, AC115617.2, AL360294.1, HORMAD1, TP73, FH, AL928654.7, H2AC1, C22orf46P, CFAP410, AXDND1, MTND1P32, IL12B, TAFA3, NANOGP1, ARHGAP42P5, MCTS2, TEN1-CDK3,
TBX6, ARSG, PRAME, SUN3, RPL5P12, DNAJC21, AC009487.6, BCAT2, B4GAT1, RP1-89D4.1, CH17-5A7.1, AADAT, TMEM109, LUZP4, DCAF4L2, TRIM16, LINC00933, DUX4L19, IL10, LRRC37A9P, GABRP, RPSAP29, CABP4, DNAH3, EGLN3,
SLC6A20, CCNB1IP1, RP11-592N21.1, FHIT, ZNF354C, RP5-890O15.3, TFB1M, RP11-43P5.1, RRP1B, LINC03042, TPM4P1, CCDC28A-AS1, RPS6P21, NEIL2, PRR16, KLRK1, FLG2, ANGPT4, LRRC46, C3orf18, RP5-828K20.1, CLN8, SRGAP1, POLL, AC026248.1,
RP11-680E19.1, SEC11A, RP11-29O13.1, NCR1, SKOR1, APOBEC3G, ADH6, RPGRIP1, PNPLA5, IL40, CTB-159G17.4, RP11-462B18.1, SCN11A, SCGB2A2, SLC25A48, LYPD4, SUSD5, REG3A, RPSAP53, CALM2P2, SH2D1B, PHAX, CPAP, SPEF2, BUB1,
RP11-290O12.1, FADS6, C19orf67, AC073055.2, OTC, VIL1, G6PC1, DNAL1, RPS6KL1, RPSAP74, CHST5, RBFOX3, RPL12P4, GALNT4, TTL, RP11-1113L8.6, PRRG3, LPAR4, APELA, FGF23, GPR85, IFT88, FAM133A, NPAP1P3, ARGFXP2,
PMS2P9, GALK2, RP11-290L7.5, BCOR, C10orf95, TBC1D3P2, FLRT1, PCDHGA10, SOHLH2, SALL4, TP63, RPL31P2, NANOS3, MAGEA11, RP11-113I24.1, C1QBP, HTATSF1P1, RP1-27O5.3, ARHGEF26, SEPTIN12, GTF3C2, DIS3L, FZD7, RPL12P13, GP2,
SSR1, MIXL1, PDGFA, UBTFL11, GVQW1, CREG2, MYOG, RGPD3, KCNK10, EXOSC6, CNKSR2, DDX4, RP11-312J18.5, AC104389.2, ANKRD16, CYSRT1, HEATR3, RASGEF1B, KCNJ15, TEX11, AC000367.1, RP11-294C11.10, PIGH, ANXA13, RP3-499B10.3,
RP11-492D6.3, ST13P5, PLD5, GMFB, FBXO47, CHMP4B, UCKL1, KCNMB1, LRRC34, FAABTP, MOGAT3, RP11-473P24.2, YWHAQP5, AC006335.11, ZNF280C, PKP2, ZGLP1, CCDC158, HMGN1P14, PHACTR1, AC006509.7, PLEKHA3, DPPA3, AC009302.2, ZNF490
